# hsa-miR-2117

Organism: Homo sapiens
Source: Harmonizome dataset TargetScan Predicted Conserved microRNA Targets
Set type: microRNA
Association: target gene-microRNA associations predicted using conserved miRNA seed sequences
Measurement: association by computational motif search

Genes (244):
KLHL18, PIAS1, PIK3R4, TRIM71, RPS6KC1, AMD1, NFASC, NOG, MPC1, EHMT1, TNRC6B, ODR4, NUDCD1, PTPRN, TMEM234, SEPTIN7, XDH, HOXC5, ZSWIM6, GIN1, PTGER4, MIS18BP1, SDCBP2, TBX5, POFUT1,
PLK4, EPHA7, STEAP4, TFAP2E, UBE2D3, EDC3, PLCD4, BMP3, EHD2, SEZ6, NDFIP1, GPR183, ALDH9A1, HIPK2, STRN, PCDH7, MSRB3, MEIS1, MRPL45, RALGPS2, PDSS2, JARID2, VLDLR, EYA3, SH2B3,
ADCK1, RBM12, RO60, PPP1R16B, MLST8, TMEM167B, ENY2, KAZN, LCOR, ASB2, UBAP1, ARHGEF18, TMEM52B, BLTP3A, TFAP2A, TMEM260, SOCS2, UBAP2, RABL3, TMEM144, RIOK3, NTNG2, GDA, EHHADH, OTP,
PABIR1, KIF9, SLCO3A1, PDGFRA, CPEB2, ETV4, MDGA1, SLITRK4, DENND5B, WIPI2, DCSTAMP, STK38L, RAB6B, PPFIA3, CCDC184, GID8, PHLPP1, NFYA, RASSF6, PHKA1, TMCO2, USP6, IQCJ, PTCH1, ATP2A2,
DESI1, ERLIN1, PPARGC1B, MAP7D3, ZNF576, CDC14B, ARHGAP35, RASSF1, TOMM40L, CDC42BPB, HNRNPU, DAB2IP, EGR2, TCF12, MTURN, ENPEP, PAK4, ZNF445, WBP1L, BEND4, TMEM178B, ITPKB, RASGRP3, ADGRL1, RAB5B,
RPTN, CFAP44, PIAS3, SLC60A2, ANKRD52, GIGYF2, PEG10, MYLK, NUBPL, TRIM33, TMEM245, STIM1, PGGHG, MTPN, PHF14, PARP8, SP3, PCYOX1L, SBF1, NRAS, CA12, ZBTB44, ITPR2, SPOCK1, EPB41L1,
ASXL1, TMEM164, USF3, IGLON5, DLG3, ANAPC16, SH2D2A, CADM4, GNL3L, SYPL2, SIKE1, SEC62, PTGS1, C7, SELENOT, NCBP3, FRMPD4, SRA1, DLG1, SREK1IP1, PIP5K1C, PRSS23, PDGFA, SPPL3, C22orf46P,
IFIT2, DNAJC11, MICOS10, KCNN3, B3GLCT, CORO1C, CACNG4, AGFG1, VGLL4, NFIB, SOBP, HNRNPA2B1, NMNAT2, SYAP1, MSI1, SYNPO2, CBL, ZNRF1, CEP85L, AQP2, CTNND1, CEACAM1, PHACTR2, RASAL2, GLYCTK,
GXYLT1, HS2ST1, ANKRD50, NCS1, CYB5D1, ARL8A, ABHD2, SYT2, RASSF8, UNC5D, PAG1, TRPS1, GOSR1, TFCP2L1, ARHGEF12, PDK3, MMGT1, KPNA1, PURB, HEMK1, DIXDC1, UTP25, ZFTA, TSHZ2, NXF1,
CALN1, DBT, PTBP3, STK40, GTPBP10, ZNF704, FBXL20, SCAI, ZHX3, RRP15, IGF2BP1, UNC13A, PAIP2B, RND2, CD84, PECAM1, SAP30L, AAK1, CNOT6L

Link: http://www.targetscan.org/cgi-bin/targetscan/vert_70/targetscan.cgi?mirg=hsa-miR-2117
